GO term: (S)-limonene 7-monooxygenase activity
Species: Mus musculus
Database: Gene Ontology annotations
Description: Catalysis of the reaction: (4S)-limonene + O2 + reduced [NADPH--hemoprotein reductase] = (4S)-perillyl alcohol + H+ + H2O + oxidized [NADPH--hemoprotein reductase].
Identifier: GO:0018676
Synonyms: (-)-limonene 7-monooxygenase activity
Parent terms: is a oxidoreductase activity, acting on paired donors, with incorporation or reduction of molecular oxygen, reduced flavin or flavoprotein as one donor, and incorporation of one atom of oxygen; is a limonene monooxygenase activity
Aspect: molecular function
Evidence codes: ISO sequence orthology

Genes annotated directly: enables, ISO (5):
- Cyp2c37 (cytochrome P450, family 2. subfamily c, polypeptide 37)
- Cyp2c50 (cytochrome P450, family 2, subfamily c, polypeptide 50)
- Cyp2c38 (cytochrome P450, family 2, subfamily c, polypeptide 38)
- Cyp2c29 (cytochrome P450, family 2, subfamily c, polypeptide 29)
- Cyp2c39 (cytochrome P450, family 2, subfamily c, polypeptide 39)
